HBP1 (HMG-box transcription factor 1)
Homo sapiens, ChEA3 tissue library, brain

Content: genes co-expressed with the factor in samples of this tissue

Co-expressed genes (300):
CSNK1A1, TOB1, THUMPD1, EIF4E, RP11-572P18.1, BNIP3L, TLK1, SAR1A, SRGAP2B, LDHAL6CP, ARID2, CXADR, ANKRD10, CHP1, ANP32E, FAM171B, PPP1CB, KLHL28, ZNF286A, SRGAP2C, PTBP2, IGDCC4, SRSF6, PCMTD1, PPP6R3,
TMEM33, BAG4, RO60, TRA2A, LCLAT1, WTAP, TMEM41B, MMS22L, ZNF518B, MIER1, MAPK1IP1L, ETNK1, C9orf72, TCF4, C6orf62, RDH16, SNRPGP10, SOX9, CAPZA1, AASS, FNIP1, C18orf54, SBNO1, PCMTD2, MARCHF6,
ACSM2A, NFIA, GNAI3, PHIP, ARHGAP15, STRN3, SOX4, H3-3B, SLC35F1, DCLRE1C, TBL1XR1, CREB5, MRPL42, NUP43, NXNL2, AEBP2, RP11-153M7.3, SDCBP, TECRL, PDCD4, TEX35, ARF6, CASP2, MTPAP, DDX5,
ITGB8, CTD-2554C21.2, PAN3, INTS6, KIF20B, GLYATL1, ASB4, RFTN2, STON2, WNK3, LINC02898, OCLN, NHSL1, PAFAH1B2, PGM3, SRSF3, PTEN, TGFBR1, TOR1AIP2, TMEM209, UBA6, ALPK1, WEE1, PTPRG, SLC5A1,
GCSAML, DPYSL2, COPB1, THOC2, ZIC2, RP4-635E18.9, FAM117B, HAT1, SYNE2, NUSAP1, SKIDA1, RSPRY1, IAH1, ZFHX4, SSBP2, STMN1, TRIM59, CAPZA2, RANBP17, CLK1, PGGT1B, NUP107, ZNF292, RIMKLB, LDHB,
DCUN1D4, CFAP69, CCNT1, THRAP3, ANKRD20A19P, MARCKS, DYNAP, PARP15, STT3A, HTN1, IYD, BZW1, SLC22A25, RBPJ, EYA3, ALG10B, TRAPPC3L, MCTP2, AP002962.1, TIA1, C1orf56, NBPF10, DMTF1, RPL7, PIAS1,
HTN3, MMP16, POTEC, SLX4IP, CALM2, BAZ2B, GADL1, ESR2, MORF4L1, DELEC1, ARRDC3, CHD9, CLN5, CNOT9, RFX3, BROX, TMEM154, TENT2, RAP2C, MAP3K1, TIGD1, APOL4, DDX3Y, TSC22D2, ATOSA,
ORC4, RP11-568K15.1, LSM12, FOXG1, TPH2, CKS2, RNF217, GPBP1, FRYL, C3orf70, NFIB, SMAD2, FAM76A, MCOLN3, ACSM2B, ASPM, DAAM1, ZNF638, AKR1B15, NBPF14, BARD1, ZNF410, PPIP5K2, POGZ, RP11-453N18.1,
RP11-749H20.3, P4HA1, ADAM10, INO80D, ZNF233, NECTIN4, HTRA4, KIF23, EFCAB3, TCF23, GALR1, BRCA2, MPPED2, SEPTIN7, POC1B, HSP90AB1, DPH6, RP11-460G11.2, ZNF451, RAD51B, SSR1, REST, CCND2, PTGFRN, UBE2W,
TTK, ZPBP2, WSB1, EYS, UBA3, CDK1, TRPM7, RP11-526A4.1, MDM4, G2E3, CNOT2, ZNF562, DCP2, SEC22B, EIF3E, OPHN1, PAPOLA, RP11-234B24.6, AKAP13, GTSF1, JKAMP, RP11-386I23.1, SOX11, SF3B1, UBR2,
NDC80, CBR4, MED23, HIF1A, SAR1B, XRRA1, MIDEAS, CYSLTR2, NUP155, AMD1P4, MTF2, ADH4, RGPD5, SRSF10, FCRL3, HNRNPH1, SHISA2, UTY, ZGRF1, RP11-484L7.2, CBX5, UGGT2, EPPIN, BUB1, CCDC150,
REV3L, RP1-76C18.1, ZNF286B, HSD17B2, ZBTB10, NEDD1, N4BP2L2, TMEM236, PSMA2, EIF2S3, JMJD1C, DDX3X, PTPN7, SOX6, SLFN12L, ABCA1, FAM111A, NAA25, PDS5B, KCNE4, SREK1, ZNF284, RP11-203I2.2, PDK1, DCUN1D1
